# pontocerebellar hypoplasia

Organism: Rattus norvegicus
Source: Rat Genome Database disease ontology annotations
Evidence codes: ISO sequence orthology

A neurodegenerative disease that is characterized by underdevelopment of the pons and cerebellum.

Genes annotated directly (12):
- Exosc3 (exosome component 3): ISO from ClinVar PMID:18414213
- Exosc9 (exosome component 9): ISO from ClinVar PMID:25741868
- Tsen2 (tRNA splicing endonuclease subunit 2): ISO from ClinVar PMID:18414213
- Cdc40 (cell division cycle 40): ISO from ClinVar PMID:33220177
- Tsen34 (tRNA splicing endonuclease subunit 34): ISO from ClinVar PMID:18414213
- Ampd2 (adenosine monophosphate deaminase 2): ISO from ClinVar PMID:23911318
- Tsen54 (tRNA splicing endonuclease subunit 54): ISO from ClinVar PMID:17576681
- Arhgap39 (Rho GTPase activating protein 39): ISO from ClinVar PMID:25741868
- Toe1 (target of EGR1, exonuclease): ISO from CTD PMID:28092684
- Rars2 (arginyl-tRNA synthetase 2, mitochondrial): ISO from ClinVar PMID:20635367
- Heatr5b (HEAT repeat containing 5B): ISO from ClinVar PMID:25741868
- Ppil1 (peptidylprolyl isomerase like 1): ISO from ClinVar PMID:33220177

Further genes annotated to more specific terms (16):
- Atad3a (ATPase family, AAA domain containing 3A)
- Chmp1a (charged multivesicular body protein 1A)
- Clp1 (cleavage factor polyribonucleotide kinase subunit 1)
- Coasy (Coenzyme A synthase)
- Exosc1 (exosome component 1)
- Exosc8 (exosome component 8)
- Minpp1 (multiple inositol-polyphosphate phosphatase 1)
- Pclo (piccolo (presynaptic cytomatrix protein))
- Prdm13 (PR/SET domain 13)
- Sepsecs (Sep (O-phosphoserine) tRNA:Sec (selenocysteine) tRNA synthase)
- Slc25a46 (solute carrier family 25, member 46)
- Tbc1d23 (TBC1 domain family, member 23)
- Tsen15 (tRNA splicing endonuclease subunit 15)
- Vps51 (VPS51 subunit of GARP complex)
- Vps53 (VPS53 subunit of GARP complex)
- Vrk1 (VRK serine/threonine kinase 1)

Identifier: DOID:0060264
Synonyms: congenital pontocerebellar hypoplasia; PCH; PONTONEOCEREBELLAR HYPOPLASIA
Parent terms: is a neurodegenerative disease; is a cerebellar disease
Child terms with annotated genes: pontocerebellar hypoplasia type 3 (1); pontocerebellar hypoplasia type 4 (1); pontocerebellar hypoplasia type 5 (1); pontocerebellar hypoplasia type 6 (1); pontocerebellar hypoplasia type 7 (1); pontocerebellar hypoplasia type 8 (1); pontocerebellar hypoplasia type 9 (1); pontocerebellar hypoplasia type 10 (1); neonatal lethal pontocerebellar hypoplasia, hypotonia, and respiratory insufficiency syndrome (1); pontocerebellar hypoplasia type 1 (11); pontocerebellar hypoplasia type 11 (1); pontocerebellar hypoplasia type 14 (1); pontocerebellar hypoplasia type 15 (1); pontocerebellar hypoplasia type 12 (1); pontocerebellar hypoplasia type 2 (6); pontocerebellar hypoplasia type 13 (1); pontocerebellar hypoplasia type 16 (1); pontocerebellar hypoplasia type 17 (1)
